# ASPC-1

Organism: Homo sapiens
Source: Harmonizome dataset Klijn et al., Nat. Biotechnol., 2015 Cell Line Gene Expression Profiles
Set type: cell line
Association: gene-cell line associations by differential expression of gene across cell lines
Measurement: gene expression by RNA-seq

High expression (713):
SMURF1, ARPC1B, ARPC1A, TRRAP, BAIAP2L1, LMTK2, MGC72080, NGEF, FAM234A, BACH1, EEPD1, COL17A1, MSRA, BRI3, NR1H3, TTC12, PCOTH, ARHGAP42, SLC41A2, GNE, SEM1, CLIP2, ARHGAP12, SERINC5, LYRM1,
EFNA2, GPER1, VSIG10, PLAC8, BCL10, SULF2, SMPDL3A, ATG9B, ABCG2, COQ2, OSBPL1A, IQCN, CARHSP1, FAM3C, STEAP1, ATG16L1, FERMT1, C1QTNF9B, RSPH1, GCOM1, STEAP2, EFNB1, FMO5, TNFRSF6B, RTEL1-TNFRSF6B,
INPP1, TMC7, ITPRID2, TOR4A, NPRL3, TCF7L2, S100A4, NOS3, FHIP1B, BCO2, PRELID2, GREB1L, SLX1A, CIDEC, VPS35, TMEM164, DIAPH2, ZNF487, NIPAL1, CDHR2, PLCB3, DOCK5, AP1S1, C1orf226, DCUN1D3,
MGAT4B, RIN1, UNC93B1, TGFBR2, CYP3A5, DPY19L1, RALB, TLR6, DTX2, SLK, ANXA4, CDKN2AIP, APPL2, MVP, PPP1R36, UBE2I, CYP3A7, DSG2, BAIAP3, NOS1AP, KIF13B, NAA60, ASPHD1, KLF3-AS1, FOS,
PAGR1, STN1, BICDL3P, SFR1, PHETA1, HNRNPA3P1, PRAG1, FGD5, CASC2, FOSB, PLCD3, DGAT1, FLJ32255, EPB41L1, TMEM151A, HNRNPUL2, MKLN1-AS, MTUS1, EFNB2, HKDC1, ANO1, PDZD11, ASL, RNPEPL1, MYRF,
SULT1A2, FLNB-AS1, S100A10, HMMR, FCHO2, PLPP2, PPP2CB, MYH15, ACBD5, CLMP, KLF3, SNORC, NBL1, TBC1D8, ABTB1, ZFP36, ARHGAP1, DNTTIP1, LOC100132215, LOC646626, CEP126, KIAA0040, FCGBP, TMEM127, ACSL5,
STRIP2, MTMR11, GPR35, MIR762, EHBP1, CARNS1, KANSL1-AS1, RAB40C, SKAP2, PLEKHA1, MYH16, XIAP, C1QTNF12, ELFN2, SH2D4A, THOC2, GRK5, LINC00997, HIBADH, ZSWIM5, CCDC6, UBE3B, MMEL1, MICOS10-NBL1, OSBPL5,
SEMA4G, TMT1B, KCTD1, SLC39A4, SLMAP, MT-TP, GLG1, TPCN1, ACY1, SPON1, FAM149B1, VCAN, ADAP1, MORF4L2-AS1, HFE, TMEM87B, SLC25A13, KDM3B, ABHD14A-ACY1, SLC24A1, MAML2, CALML4, STX4, NCOR2, ZNF688,
FEZ2, ARHGAP26, SULT1A1, SP1, ARHGAP18, SDCCAG8, TRAPPC2L, MROH6, CEACAM1, TMEM131, SNX8, PERP, OASL, ARRB1, CDHR5, ALAS1, ANKMY2, TJP2, SPPL3, ANXA11, ABCG5, ROCK2, PEX11G, SORL1, ABCC6,
KIF16B, PSD3, AK7, ADCK5, CLTA, CDK8, TMC5, RAC1, ZNF438, ELOB, SUOX, LRRC1, TMEM248, GNAI1, PRXL2B, C1GALT1, CPPED1, NSMCE1, SNX15, LIAT1, MSRB2, HP11026, HNF1A, AGPAT2, TMLHE,
HIBCH, CHMP2B, CNNM3, SLC9A8, NAB1, TSPAN15, XRCC4, SMC3, CMA1, CYP2S1, CYB5B, GRIN2D, HYLS1, CDK7, CHMP4B, MIPEP, NDUFB3, EXOC1, MIR3656, CDC25C, PLBD1, PIGV, ADGRG4, NT5C3A, AMBRA1,
AHCYL2, ALDH3A2, NAAA, CHCHD5, TMCC3, PLD2, TMEM120A, ACOT1, MYOF, TUBGCP2, RRAS, AXIN1, PRPF6, MDK, DOK4, MSLN, NUDT13, ITGB4, OAS1, MUC12, TRIM7, CAPN5, MYO18A, THOC6, VAV2,
SLC7A7, JADE2, PECR, PRKAR1B, EIPR1, ZNF137P, RNR2, SHROOM1, STK39, HNRNPUL2-BSCL2, CAPG, HSD3B7, TBCK, DPYSL2, PRKAA1, FLNB, GAREM1, NEMP2, CFD, MIR1229, LGMN, FZD5, PPARA, LCOR, AKR7A3,
PDAP1, EGR1, SPNS2, MPL, SLX1A-SULT1A3, ZNF664-FAM101A, CIMIP2B, TST, TNRC18, LBX2-AS1, SLC66A3, AGAP1, PRKACB, TAOK3, LMO7, RNF19B, EML4, SLC39A14, PMM2, STAT6, MT-TF, NPIPB5, NSMF, NPIPB11, TJP3,
LMTK3, KCNN4, FGGY, MUC3B, HSD17B11, UACA, MLEC, FKBP2, TLDC2, CA9, ADD3-AS1, ZNF395, PTPRH, PRICKLE4, TRNP1, CYSTM1, NOSTRIN, IMMT, LDLRAD2, PDPK1, BCL7C, PEX13, RNF149, PDLIM5, ARHGEF39,
WFDC3, GCC2, B4GALT5, INAVA, ANO6, SLC16A5, PTPN18, BMERB1, MTRNR2L8, NUDT4, PLCH1, MGRN1, AKR7L, GTF2IRD2P1, NUBP1, CCNF, ATXN7L1, GRAMD1B, CDKL1, CLIC1, KIF11, MARF1, SNORA2C, CHRM4, TMPRSS5,
KIF4A, DNAH3, C8orf82, SEMA4B, RHOU, SPRED2, SGPP2, SRI, ERBB3, SEZ6L2, MIR4701, LOC100506922, BET1, ECI1, ARHGEF9, ATG10, BTRC, OLA1, BLOC1S1, CFLAR-AS1, SP3, MIR4667, GSTO2, ZFP41, KIAA1549L,
ETHE1, PPM1N, FKBP1B, SESTD1, SLC20A1, MISP, BLOC1S1-RDH5, ZBTB7A, ACAD10, BOLA2B, MUC3A, LINC01465, RGS2, RAB10, ADI1, MAPKAPK5, TOP1MT, ZNF75D, BABAM2-AS1, LGR4, NUB1, JMJD1C, POLD4, SLC35C1, IGFALS,
TECPR1, NPIPA5, GJC2, DPP9-AS1, LOC100131373, CTDSP1, SIGIRR, NR4A2, SLC35D2, ST3GAL5, LGALS4, IER2, NLRX1, RIOK3, LOC390937, CIMIP2A, VAMP3, PCDH1, MSMP, AKAP19, SMIM5, CPM, TRERF1, MIR4258, DPY30,
TPRG1L, TIAM2, SDHAF3, DUSP6, GALNT4, NUDT1, OSBP2, TRAF7, KIF22, DPY19L1P1, PEAR1, ABHD2, ZNF488, MCU, TMEM253, ANTXR2, ARHGAP27, ATP9B, MRPL28, TMEM45B, WNK4, CENPV, FBXL19, GLTPD2, GNG4,
F12, CHIC1, ZDHHC6, TBL3, DDC, MRPL35, PARD3, GLI1, IQCE, CDC42EP2, DEPTOR, SLC52A2, NAALADL1, SNX12, FRMD8, GSTK1, SKP1P2, SDHA, TNFRSF1B, SIRT3, LIPH, DLG3, NUDT4B, GCHFR, PPFIBP2,
CRYL1, BEND7, GPD2, CHST15, PGAP1, RPA3, MAP3K5, EPCAM, COX19, POC1B-GALNT4, NT5C1B, CD82, ADD3, USP54, FCGRT, CCDC34, SEPSECS-DT, KLF6, DEMA1, MET, STAMBPL1, BMP4, NCOR1, RPL13P5, FAM185A,
SLC37A1, SGK2, EMC2, DOCK1, FAM43A, UBAP2, SPATS2L, ALDH3B1, GSS, ZNF703, MIR4469, RNF141, ACSM3, DOCK9, ARPC3, BAZ2B, ENTPD5, TXNDC11, DRC8, RNASET2, DECR2, AP3B1, PKN2, NPIPA2, F2RL1,
KIF18A, VPS37B, TMEM139, KLC4, PDCD6, SDC1, KCTD5, AVL9, DPY19L4, EGFR, SANBR, LY6E, LOC283038, SBDS, NKAPP1, FEM1C, TRIOBP, WBP1L, SLC16A4, FAXDC2, RAP1GAP2, CAMK2N1, LBX2, DNAJC5, NTHL1,
GNRH1, PMEPA1, EXTL3, GLYCTK, DHRS3, LOC646762, ZNF33B, DSTNP2, INO80B, H3P6, TMEM250, NORAD, FABP3, ATP13A2, INTS8, FA2H, TMSB10, KLHL3, VIPR1, SMIM22, MYH11, BRI3BP, TMEM106B, CHN2, STPG4,
MTREX, SNX7, RDH10, STRADB, LOC143188, INSIG2, METTL15, MLKL, ABHD14B, HERPUD2, TMEM17, RTEL1, IFT38, HMGA1P8, PDPR, AMT, CENPK, KRT18, PRSS12, ATXN2, AKR1C3, CLVS1, LOC100507546, ELF3, NPAS2,
KLF10, ATP9A, DDX11, SPR, CYB5R2, RTN2, GPRC5A, DUSP7, ARTN, NIF3L1, SLC30A1, SH3D19, FAT1, FRMD3, OSBPL3, KAT6B, NDE1, LOC100508782, MRPL43, MTM1, LGALS3, LINC01278, NELFB, REEP4, TBC1D14,
LFNG, HYCC2, APAF1, ARMC10, PLAAT3, PFKP, MAST3, AKAP13, ZNF205-AS1, FTX, HSPG2, CWF19L1, THRA, CNOT4, SPTLC2, SBF2, PITPNC1, SAP130, ETFB, HMGA1, HOXA3, PTK6, SNORA50A, STAG3L3, CATSPER2P1,
LPGAT1, ARL4A, KGD4, PLEKHA6, RIN3, PROCR, PDCD6IP, BBLN, FOXC1, PTPN4, SLC35A1, NRG4, SERPINE2

Low expression (852):
ARRDC3-AS1, SLC9A5, RHBDD3, AOC2, LOC100507053, UBE2M, ZNF812P, NBPF3, LOC100652925, RASGRP1, PACC1, LIG4, SLC51A, DDX5, CAND2, CHRNB2, ZNF573, RPL32P3, AGK, TSNAXIP1, KLRA1P, NOXRED1, GPHRA, MAP4K1, STIMATE,
DHX36, HERC2P9, SIRT4, DCUN1D5, FAM227A, MIR3064, TRIM17, SNORA21, RMP64, TAS2R68P, SEMA4D, PDP2, TMEM9, YJEFN3, RNF24, DUBR, SLC44A2, DCAF5, AKIRIN1, KLF12, SNORA16A, RPLP0P2, SUZ12P1, APOE, DDHD1,
NEB, MAGEF1, SNORD58B, SNORA17B, IPO13, C21orf91-OT1, ITGA2B, SLC9A7, SNORD88C, LOC100132731, TSPAN5, LOC100505620, RBM4, SELENOS, CHSY1, SNORD99, LOC100128288, LOC202181, LINC01176, IRAK1BP1, SNX4, SERPINF1, ZNF670-ZNF695, EIF4E3, GPLD1,
TSTD2, SUGP2, AKAP8L, SLFNL1, LOC100507460, LRRC37A4P, SNORA66, LOC100129924, SCOC, ACSBG2, PDE5A, PGAM2, MIR4743, LRRC8C, CC2D2B, LONP1, NEU1, PTCH2, CCDC106, SENP5, MAP3K10, MOAP1, STON1, RANBP6, TBKBP1,
BSN, DDX52, ARPP19, ZNF211, C1S, SMAD9, TOMM40L, TRIM28, IRGQ, LOC100506596, FERMT2, CTPS1, LOC374443, CCDC43, COL9A2, SNORD48, NAT9, COMMD2, HNRNPH1, KLHL18, CCDC17, KPNA1, MYO5A, CENPBD2P, ZGLP1,
VPS8, GTSE1-DT, MBD1, FOXK2, HMGN3-AS1, TTC13, NR1I3, UBE2Q2P1, SNORD38B, SLC7A6, SRSF11, DNAH17, CCDC13, JMJD6, RPL17-C18orf32, SNORD43, NAPA, MLLT3, DVL3, LOC100130331, TRIM39, FYTTD1, DUOX1, NPLOC4, ZMAT3,
SOCS4, ANKDD1A, DBR1, MRTFA, NARF-IT1, SNORA44, STIMATE-MUSTN1, SNHG16, MAP6D1, SUSD2, CIRBP-AS1, TENT5C, ELAPOR1, VPS18, TNPO2, SLC38A12, SEC22B, MTNAP1, SUGT1P3, ZNF833P, QRICH2, UNC119, MEIOC, NNAT, IL11,
BTBD9, ZNF850, FAM171B, ADAMTS6, GJC1, HMGN3, ZNF732, TIGAR, SPECC1L, LOC100130357, FHIP2A, ERVK3-1, ZDHHC21, EXOC5, ZBTB11, LOC646719, TAF1C, NCBP2AS2, MPP2, PHGDH, MED12L, HECTD2, NETO2, RPL17, PGS1,
ADORA2A-AS1, FAM169A, ZNF221, GAMT, LOC727896, LOC645513, UBE2O, LOC100505942, ZBTB17, SLC27A5, LOC100129917, CD83, ABI3BP, AIRIM, RNF166, CLDND1, KPNA5, PPP1R27, GK, CCDC149, MFSD2A, RDH11, GCLM, ACTG1, ARMCX3-AS1,
ASIP, BTN2A2, ZNF433, ILF2, SNORD12B, OSBPL6, ATP6V1G1, SPATC1L, MRPL34, ZRANB2, SH2D3C, LCA5, NRL, CLDN20, RSKR, VWA5B2, LOC100133331, SLC66A1, HIF1A, MCCC1, KHDC4, GPR156, FAM193A, ABCA12, SHOX2,
TTLL11, AGAP11, ID3, LSM10, AURKC, CLK3, TEX14, MIR3153, CBS, USP49, PSMD11, FOXN3-AS1, CTIF, KTI12, IFT20, RCN2, GPAT2, RIC1, SETD4, TATDN2, ZNF417, RIT1, KASH5, LOC100287329, HIF1A-AS2,
LOC100132287, DDX24, LTB4R, ABL2, TTYH1, TMOD2, SHF, GABPB1-AS1, MYH10, PNPLA3, SNRPA1, KCND1, RAG2, ODAD4, DONSON, GCH1, SNORD58A, GFM1, ZNF613, ACLY, STRAP, POPDC2, COL4A4, PLAA, AOC3,
ZNF79, LOC100130157, CCDC137, PSMD12, LIN52, CIAPIN1, OSBPL11, C19orf73, PDGFC, PPIEL, CLEC2D, SNORD97, ZNF695, ZNF789, C3orf62, ARL2BP, EXD2, ADPRS, SNORA69, VPS35L, ZNF559, BICD2, KLHL22, CENPT, GTF3C4,
LOC646903, PHEX, ZXDC, DRAM1, CBX2, STARD5, TSSK3, ZNF559-ZNF177, WHR1, SRPRB, LOC100128416, SMAD2, TRIM69, ICA1L, LOC100507250, PTP4A1, BTBD1, SNORA26, SIPA1L2, DISC1, FBXO9, TMEM229B, RFXAP, CPQ, MED27,
SELENOT, AKT2, SPMIP4, LOC729162, DNAJB2, MRS2, CXXC1, PPM1K, WDR73, LINC00957, LOC100506473, KATNBL1P6, POU6F1, MAN2B1, TSEN15, ZNF264, GPATCH2L, GDPD1, ZNF177, CCDC162P, MYCL, ABCC5, MAP1LC3B2, ANKRD40, MFN1,
SNHG20, ANXA6, SLC7A6OS, PDCL, TMX3, ANKRD33B, CHPT1, NR4A3, GKAP1, ABCC4, DRC2, ZNF561, EXOC2, VLDLR, CTHRC1, KCNQ1OT1, MIIP, TTC28, BTBD6, OGFOD1, RPL19P12, ZNF260, DYM, SMC5-DT, EPS15L1,
TMEM39A, TGFB3, RIMS3, LYRM4, TPST1, CDC42EP3, INAFM2, TFG, DDX20, HOMER2, RRP36, FOCAD, LRIG2, FAM20A, C1orf162, PCP2, BPGM, RPL23AP64, SNORA65, ZNF410, LOC100379224, ODAD3, HEATR3, HCST, LOC90834,
DEF8, USF1, LRRC41, IQGAP2, PIGA, BTF3L4, RFK, NPPA-AS1, LOC100507156, ARMH1, NTMT1, MSL3, SLC25A44, ZNF385C, SPTSSA, CYP2D6, MIR4754, S1PR2, LZTR1, UBE2MP1, ZNF419, WDR7, PDRG1, ZBTB10, TTC23L,
SLC25A38, SNORD1C, C9orf72, MZF1, ZNF530, ATP6V0E2-AS1, ST6GAL1, ERO1B, MARK3, ACSL1, PRPF3, LINC01530, LOC389765, YEATS2, ZNF224, CRYGS, SCMH1, ZNF749, RASGRF2, FECH, EEF1E1, RNF7, HSPA12B, HLA-L, ACVR1C,
FMNL1, DAPK3, SLC39A3, PATL2, ARMCX6, NARF, ZCCHC24, SLC36A1, MR1, VPS13C, ASPHD2, MFAP4, ZNF562, INCA1, PANK3, DCAF4, CEP63, ZNF527, PDK3, DCUN1D1, BRF1, SMG8, UTP18, ZNF8, CIB2,
AK3, LMOD1, ZNF134, ESF1, TMOD1, EPM2AIP1, KLHL17, YJU2B, ASRGL1, FBXO45, HSP90AB2P, HYCC1, TMEM131L, TBP, ENTPD1-AS1, SLC4A7, TUT4, GLO1, MMP25, ABHD8, MAN2A2, STX17, WRAP73, SMTN, CFP,
USP13, DNAJC18, ZNF3, ADORA2A, RUNDC3A, THAP7-AS1, SH3BP5, ARMCX3, TMEM170B, CAPN11, SERINC4, MIR635, ASB6, LRRC8D, FRY, ZNF510, LDHB, PTPN13, PRDX4, PPT1, MTX3, GPS1, DOCK11, PSME3, EID2,
GSK3B, EIF2B5, SYCP3, BRME1, PNN, ABCF1, UBE2G2, NOCT, SEC24D, GYG1, SNORD83B, SRP19, SNORA61, SLC31A2, LMLN, TACO1, ZNF620, LMAN1, COPB2, FZD2, ZNF319, SNORD45B, SCARNA12, FADS1, SRF,
AP4E1, MAST4, TIMM29, ZSCAN9, ASB16, ZNF444, S100PBP, DLX4, SNORD60, PLOD2, DACT3, CADPS2, NOL11, ALOX12B, SNORA60, SNORA33, RAB42, TRIM27, ARHGEF25, PSMC3IP, ZBTB43, SNORD35A, CDV3, CELSR2, NUP58,
HCFC2, SAP30L-AS1, SBK1, SNAPC3, TDRKH, BYSL, KPNA2, LOC100507520, COX7A1, SIKE1, TAF11, COLQ, CDK20, UBLCP1, TOR1A, ATP10D, SNORA63, VPS45, DNAJB11, BRMS1L, AMD1, TXNDC16, ZNF407-AS1, ZNF132, FGD1,
MYL6B, ARID1A, CFL2, PRP4K, TXNL1, PRR3, SLC35B4, PRAF2, SNAPC5, CD37, TNKS2-DT, LRRC59, SNF8, SIRAL2, MIR4737, NFKBIE, ACAD11, SERP1, SAXO6, H2AC15, ELL2, PTCD1, STAT3, MYNN, EXOG,
ZNF709, GUSBP11, OGFRL1, PRKAR2B, BNIP1, TAB3, DPY19L3, SOAT1, NLK, IDH3A, C3orf49, SOCS7, DIRAS1, CPSF4L, PCNP, GXYLT2, GNL2, RRAGA, PRPH, EME1, VCF1, CCNL1, SRM, DNMT3A, RNU7-1,
PLEKHO1, DR1, FBXO16, RNF25, CKAP4, MIR5047, LY6G5B, CTDP1, EGF, FASN, BLOC1S6, ZNF551, SENP7, GALNT10, FBXO36, USP2, PARD6G, RHOBTB1, PPM1H, TXNL4B, UHRF2, MITF, MAP2K1, ZBED11, PYGL,
SLC35B1, RCL1, RBM18, CCNL2, HCG18, PIP5K1A, RSPH4A, MAGI2, LOC155060, RWDD2A, DENND1B, SCPEP1, DMAC2, SENP2, ZNF286A, SNAP47, C17orf107, PSMD2, C1QTNF3, DBNDD1, ZNF778, RBFA, LRGUK, UBE2L6, RGL4,
GNL3L, DYNLL2, SNTB1, ANKLE1, KIAA0513, ROBO1, SLC25A36, RASSF2, NOP2, USP20, FSCN2, LIN7B, GFOD2, GPR137C, GRPEL2, SLC30A4, SMIM13, PUM3, CORIN, WNK2, LARP4, ZNF322, ZNF529, PHKG2, SLC1A4,
POGLUT3, ZNF461, SIAH2, SNX18, SLFNL1-AS1, EPHB3, C2orf92, CHAD, HSD17B14, LETM1, LINC01311, HCCS, MID1, KLHL8, KCNAB3, DUSP5, KREMEN1, RIMKLB, GLDC, ELP1, SNORD2, CERS4, GOLT1B, ERCC3, NACAD,
SNX11, PRKAR1A, RLIG1, ZNF154, GOLGA3, LRP12, TMED8, SLC25A51, WIPI1, RHOQ, QRSL1, NUFIP2, UQCC2, ZNF222, CTSO, TRIM16L, C19orf47, CCDC181, DNAJC3-DT, PCGF3, CAPS, PRDM15, ZRANB2-AS1, SLC25A29, ZNF180,
MPV17L2, FAT2, NSUN4, COMT, LRSAM1, TSPYL2, MAP1LC3B, RBM14-RBM4, ZSCAN2, ATG101, ZNF496, NT5C3B, POLI, SNORD74, ERAL1, ZNF587, CC2D1B, SLC2A12, LTB4R2, TIMM21, ZNF81, CCDC39, ARL16, KPNB1, CD302,
CAAP1, LOC100147773, PRR7-AS1, SLC16A14, MIR3176, SNHG12, ZNF304, ZBTB21, SCAND2P, SNRPGP15, CPOX, ZNF561-AS1, ARHGAP9, IFRD1, LOC100133039, NCBP2, MPI, HEY1, FOXN3, ATP8B2, LTV1, SNORA3B, FRMD6-AS1, GALNT3, IQCB1,
WDR53, SNORD87
